PMC5715135 F7
Homo sapiens, Enrichr library PFOCR Pathways 2023

Study: PMC5715135
Set type: genes read from a pathway figure of a published paper
Resource: https://pfocr.wikipathways.org/

Genes (15):
GRB2 MYC BAX MAX ATR GRP SUFU RBL1 LEF1 FRK CAT UNK BAD WNT1 CRK
